malate dehydrogenase (decarboxylating) (NADP+) activity
Mus musculus, Gene Ontology annotations

Catalysis of the reaction: (S)-malate + NADP+ = pyruvate + CO2 + NADPH.

Identifier: GO:0004473
Parent terms: is a malic enzyme activity; is a oxidoreductase activity, acting on the CH-OH group of donors, NAD or NADP as acceptor
Aspect: molecular function
Evidence codes: IBA biological aspect of ancestor; IDA direct assay; IEA electronic annotation; IMP mutant phenotype; ISO sequence orthology; ISS sequence or structural similarity

Genes annotated directly (3):
- Me2 (malic enzyme 2, NAD(+)-dependent, mitochondrial): enables, IBA
- Me1 (malic enzyme 1, NADP(+)-dependent, cytosolic): enables, IMP (occurs in type B pancreatic cell; occurs in islets of Langerhans) PMID:18802677; IDA PMID:6838491; IEA; ISS; 3 more
- Me3 (malic enzyme 3, NADP(+)-dependent, mitochondrial): enables, IDA (part of metabolic process; occurs in mitochondrial matrix) PMID:25711; IEA; ISS; IBA; 1 more
